# magnesium ion transport

Organism: Pseudomonas aeruginosa PAO1
Source: Gene Ontology annotations
Aspect: biological process
Evidence codes: IBA biological aspect of ancestor; IEA electronic annotation; IMP mutant phenotype; ISS sequence or structural similarity

The directed movement of magnesium (Mg) ions into, out of or within a cell, or between cells, by means of some agent such as a transporter or pore.

Genes annotated directly (4):
- PA3233 (hypothetical protein): involved in, IEA
- corA (magnesium/cobalt transporter): involved in, ISS PMID:8314774
- mgtE (Mg transporter MgtE): involved in, IMP PMID:24722909; IEA; IBA
- mgtA (Mg(2+) transport ATPase): involved in, IEA

Further genes annotated to more specific terms (1):
PA1873

Identifier: GO:0015693
Parent terms: is a metal ion transport
Child terms with annotated genes: magnesium ion transmembrane transport (5)
